macromolecule depalmitoylation
Dictyostelium discoideum, Gene Ontology annotations

The removal of palymitoyl groups from a macromolecule.

Identifier: GO:0098734
Parent terms: is a macromolecule deacylation
Aspect: biological process
Evidence codes: IEA electronic annotation

Genes annotated directly: involved in, IEA (5):
DDB_G0268064, DDB_G0282005, DDB_G0289671, ppt1, ppt3
